Set: phgdh
Species: Homo sapiens
Database: Harmonizome dataset GeneRIF Biological Term Annotations
Description: phosphoglycerate dehydrogenase. This gene encodes the enzyme which is involved in the early steps of L-serine synthesis in animal cells. L-serine is required for D-serine and other amino acid synthesis. The enzyme requires NAD/NADH as a cofactor and forms homotetramers for activity. Mutations in this gene have been found in a family with congenital microcephaly, psychomotor retardation and other symptoms. Multiple alternatively spliced transcript variants have been found, however the full-length nature of most are not known. [provided by RefSeq, Aug 2011] (NCBI Entrez Gene Database, 26227)
Set type: biological term
Association: gene-biological term associations from literature-supported statements describing functions of genes
Measurement: association by literature curation

Genes (4):
PHGDH HOXA10 TP53 PRKCZ
